NONHSAG021888
Homo sapiens, miEAA, NPInter mature

microRNAs (2):
hsa-miR-4782-5p, hsa-miR-219a-5p
